Organism: Rattus norvegicus
Source: Rat Genome Database disease ontology annotations
Evidence codes: IAGP association of genotype and phenotype; ISO sequence orthology

Genes annotated directly (2):
- Frem2<fpl>: IAGP PMID:21756877; IAGP PMID:23336369
- Frem2 (FRAS1 related extracellular matrix 2): IAGP PMID:21756877; IAGP PMID:23336369; ISO from OMIM; 1 more

Disease: Fraser syndrome 2
A Fraser syndrome that has material basis in homozygous or compound heterozygous mutation in the FREM2 gene on chromosome 13q13.3.
Identifier: DOID:0111407
Synonyms: FRASRS2
Parent terms: is a Fraser syndrome
